Organism: Homo sapiens
Source: Probes & Drugs

Targets (10):
- ACVR1 (activin A receptor type 1): inhibitor; biochemical pActivity 5.93
- ACVR2B (activin A receptor type 2B): inhibitor; biochemical pActivity 5.8
- AKT1 (AKT serine/threonine kinase 1): inhibitor; biochemical pActivity 5.62
- AKT2 (AKT serine/threonine kinase 2): inhibitor; biochemical pActivity 5.74
- DDR2 (discoidin domain receptor tyrosine kinase 2): inhibitor; biochemical pActivity 5.72
- ERBB3 (erb-b2 receptor tyrosine kinase 3): inhibitor; biochemical pActivity 5.79
- MAP2K1 (mitogen-activated protein kinase kinase 1): inhibitor; biochemical pActivity 5.69
- NNT (nicotinamide nucleotide transhydrogenase): inhibitor; biochemical pActivity 5.79
- NUCLEOLIN (nucleolin multifunctional protein): inhibitor; biochemical pActivity 5.71
- RIOK2 (RIO kinase 2): inhibitor; biochemical pActivity 5.69

Compound: GW784041A
